chemorepellent activity
Danio rerio, Gene Ontology annotations

Providing the environmental signal that initiates the directed movement of a motile cell or organism towards a lower concentration of that signal.

Identifier: GO:0045499
Synonyms: chemorepellant activity
Parent terms: is a receptor ligand activity
Aspect: molecular function
Evidence codes: IBA biological aspect of ancestor; IDA direct assay

Genes annotated directly (1):
- sema6cb (semaphorin 6Cb): enables, IDA PMID:21094219

Genes annotated directly: enables, IBA (19):
- nrg1 (neuregulin 1)
- sema3aa (sema domain, immunoglobulin domain (Ig), short basic domain, secreted, (semaphorin) 3Aa)
- sema3ab (sema domain, immunoglobulin domain (Ig), short basic domain, secreted, (semaphorin) 3Ab)
- sema3b (sema domain, immunoglobulin domain (Ig), short basic domain, secreted, (semaphorin) 3B)
- sema3c (sema domain, immunoglobulin domain (Ig), short basic domain, secreted, (semaphorin) 3C)
- sema3d (sema domain, immunoglobulin domain (Ig), short basic domain, secreted, (semaphorin) 3D)
- sema3e (sema domain, immunoglobulin domain (Ig), short basic domain, secreted, (semaphorin) 3E)
- sema4aa (sema domain, immunoglobulin domain (Ig), transmembrane domain (TM) and short cytoplasmic domain, (semaphorin) 4Aa)
- sema4ab (sema domain, immunoglobulin domain (Ig), transmembrane domain (TM) and short cytoplasmic domain, (semaphorin) 4Ab)
- sema4d (sema domain, immunoglobulin domain (Ig), transmembrane domain (TM) and short cytoplasmic domain, (semaphorin) 4D)
- sema4e (semaphorin 4e)
- sema4f (sema domain, immunoglobulin domain (Ig), transmembrane domain (TM) and short cytoplasmic domain, (semaphorin) 4F)
- sema4gb (sema domain, immunoglobulin domain (Ig), transmembrane domain (TM) and short cytoplasmic domain, (semaphorin) 4Gb)
- sema5a (sema domain, seven thrombospondin repeats (type 1 and type 1-like), transmembrane domain (TM) and short cytoplasmic domain, (semaphorin) 5A)
- sema5ba (sema domain, seven thrombospondin repeats (type 1 and type 1-like), transmembrane domain (TM) and short cytoplasmic domain, (semaphorin) 5Ba)
- sema6d (semaphorin 6D)
- sema7a (semaphorin 7A (JohnMiltonHagen blood group))
- si:ch211-113g11.6 (si:ch211-113g11.6)
- si:dkey-49n23.1 (si:dkey-49n23.1)
